Set: SKES1
Species: Homo sapiens
Database: Harmonizome dataset CCLE Cell Line Gene Mutation Profiles
Description: disease: sarcoma (anaplastic osteosarcoma or Ewings sarcoma) (Cell Line Ontology, CLO_0009036)
Set type: cell line
Association: gene-cell line associations by mutation of gene in cell line
Measurement: gene mutation by hybrid capture sequencing

Genes (82):
- ADAM17 (ADAM metallopeptidase domain 17)
- ADAM28 (ADAM metallopeptidase domain 28)
- ADCK1 (aarF domain containing kinase 1)
- AKAP12 (A-kinase anchoring protein 12)
- ALPK2 (alpha kinase 2)
- APC (APC regulator of Wnt signaling pathway)
- AURKC (aurora kinase C)
- BCR (BCR activator of RhoGEF and GTPase)
- CAMK2A (calcium/calmodulin dependent protein kinase II alpha)
- CEP43 (centrosomal protein 43)
- CHD5 (chromodomain helicase DNA binding protein 5)
- CLK4 (CDC like kinase 4)
- CLTCL1 (clathrin heavy chain like 1)
- CYP1B1 (cytochrome P450 family 1 subfamily B member 1)
- DDR2 (discoidin domain receptor tyrosine kinase 2)
- DNMT1 (DNA methyltransferase 1)
- EIF2AK1 (eukaryotic translation initiation factor 2 alpha kinase 1)
- EML4 (EMAP like 4)
- EPHA6 (EPH receptor A6)
- ETV1 (ETS variant transcription factor 1)
- EWSR1 (EWS RNA binding protein 1)
- FGFR3 (fibroblast growth factor receptor 3)
- FLI1 (Fli-1 proto-oncogene, ETS transcription factor)
- FMN2 (formin 2)
- FN1 (fibronectin 1)
- FZD1 (frizzled class receptor 1)
- GRIA3 (glutamate ionotropic receptor AMPA type subunit 3)
- GUCY2C (guanylate cyclase 2C)
- HNF1A (HNF1 homeobox A)
- ILK (integrin linked kinase)
- ITGAV (integrin subunit alpha V)
- JAG1 (jagged canonical Notch ligand 1)
- KAT6B (lysine acetyltransferase 6B)
- KNL1 (kinetochore scaffold 1)
- LRRK2 (leucine rich repeat kinase 2)
- LZTR1 (leucine zipper like post translational regulator 1)
- MAML3 (mastermind like transcriptional coactivator 3)
- MAP3K1 (mitogen-activated protein kinase kinase kinase 1)
- MAP3K12 (mitogen-activated protein kinase kinase kinase 12)
- MAP3K14 (mitogen-activated protein kinase kinase kinase 14)
- MAPK14 (mitogen-activated protein kinase 14)
- MLLT3 (MLLT3 super elongation complex subunit)
- MMP8 (matrix metallopeptidase 8)
- MMP9 (matrix metallopeptidase 9)
- MYCN (MYCN proto-oncogene, bHLH transcription factor)
- MYLK (myosin light chain kinase)
- NCAM1 (neural cell adhesion molecule 1)
- NCOA3 (nuclear receptor coactivator 3)
- NEK3 (NIMA related kinase 3)
- NFATC1 (nuclear factor of activated T cells 1)
- NFIA (nuclear factor I A)
- NPR1 (natriuretic peptide receptor 1)
- NR1H2 (nuclear receptor subfamily 1 group H member 2)
- PDE4DIP (phosphodiesterase 4D interacting protein)
- PIK3C2G (phosphatidylinositol-4-phosphate 3-kinase catalytic subunit type 2 gamma)
- PMS1 (PMS1 homolog 1, mismatch repair system component)
- PRKCI (protein kinase C iota)
- PRKDC (protein kinase, DNA-activated, catalytic subunit)
- PSKH2 (protein serine kinase H2)
- PTCH1 (patched 1)
- RAD51B (RAD51 paralog B)
- RASGRF1 (Ras protein specific guanine nucleotide releasing factor 1)
- RECQL4 (RecQ like helicase 4)
- RICTOR (RPTOR independent companion of MTOR complex 2)
- RIF1 (replication timing regulatory factor 1)
- RPS6KL1 (ribosomal protein S6 kinase like 1)
- RUNX2 (RUNX family transcription factor 2)
- SOX2 (SRY-box transcription factor 2)
- SPTAN1 (spectrin alpha, non-erythrocytic 1)
- STAT5A (signal transducer and activator of transcription 5A)
- STK25 (serine/threonine kinase 25)
- STK31 (serine/threonine kinase 31)
- STK36 (serine/threonine kinase 36)
- TCF21 (transcription factor 21)
- TEC (tec protein tyrosine kinase)
- TMEM123 (transmembrane protein 123)
- TNRC6B (trinucleotide repeat containing adaptor 6B)
- TP53 (tumor protein p53)
- TRIM33 (tripartite motif containing 33)
- TRPS1 (transcriptional repressor GATA binding 1)
- TTN (titin)
- VEGFC (vascular endothelial growth factor C)
